Organism: Mus musculus
Source: Mouse Genome Informatics, Mammalian Phenotype annotations of single-gene genotypes

Genes whose perturbation gives this phenotype (8):
- Aebp2 (AE binding protein 2): Aebp2<Gt(BC0681)Wtsi>/Aebp2<+> PMID:21949878
- Clmp (CXADR-like membrane protein): Clmp<tm1Fgr>/Clmp<tm1Fgr> PMID:29361518; Clmp<tm1.1Fgr>/Clmp<tm1.1Fgr> PMID:29361518
- Kif26a (kinesin family member 26A): Kif26a<tm1.1Noh>/Kif26a<tm1.1Noh> PMID:19914172
- Nkx2-3 (NK2 homeobox 3): Nkx2-3<tm1Rph>/Nkx2-3<tm1Rph> PMID:10926756
- Prkg1 (protein kinase, cGMP-dependent, type I): Prkg1<tm1Hfm>/Prkg1<tm1Hfm> PMID:9606187
- Psap (prosaposin): Psap<tm2Suz>/Psap<tm2Suz> PMID:11371512
- Ret (ret proto-oncogene): Ret<tm2Cos>/Ret<tm2Cos> PMID:10675330; Ret<tm3(RET)Vpa>/Ret<tm3(RET)Vpa> PMID:16227613
- Slc6a4 (solute carrier family 6 (neurotransmitter transporter, serotonin), member 4): Slc6a4<tm1Kpl>/Slc6a4<tm1Kpl> PMID:27111230

Further genes annotated to more specific terms (12):
- Myh11 (myosin, heavy polypeptide 11, smooth muscle)
- Dlx2 (distal-less homeobox 2)
- Gucy1b1 (guanylate cyclase 1, soluble, beta 1)
- Adgrg7 (adhesion G protein-coupled receptor G7)
- Ntsr1 (neurotensin receptor 1)
- Nrtn (neurturin)
- Rbks (ribokinase)
- tlss
- Gfra2 (glial cell line derived neurotrophic factor family receptor alpha 2)
- Gdnf (glial cell line derived neurotrophic factor)
- Smtn (smoothelin)
- Gfra1 (glial cell line derived neurotrophic factor family receptor alpha 1)

Phenotype: abnormal intestinal peristalsis
altered intestinal movement characterized by waves of alternate circular contraction and relaxation of the muscular walls of the bowel that move bowel contents forward
Identifier: MP:0003289
Parent terms: is a abnormal muscle contractility; is a abnormal gastrointestinal motility
Child terms with annotated genes: intestinal hypoperistalsis (12); interstinal hyperperistalsis (2)
